Organism: Mus musculus
Source: CellMarker 2.0
Tissue: Breast
Condition: normal

Marker genes (3):
- Cd3d (CD3 antigen, delta polypeptide): experiment (PMID 32479261)
- Cd3e (CD3 antigen, epsilon polypeptide): experiment (PMID 34879282)
- Cd8b1 (CD8 subunit beta 1): experiment (PMID 32479261)

Cell type: T cell, Breast
Cell Ontology: CL:0000084
Papers: Tissue-resident macrophages promote extracellular matrix homeostasis in the mammary gland stroma of nulliparous mice. eLife 2020 (PMID 32479261) | Parity-induced changes to mammary epithelial cells control NKT cell expansion and mammary oncogenesis. Cell reports 2021 (PMID 34879282)
